Phenotype: somatic muscle primordium
Species: Drosophila melanogaster
Database: FlyBase phenotype annotations (phenotypic class, or the anatomical structure affected)
Description: Primordium of the larval segmentally-repeated body wall musculature. It arises from the outer layer of the trunk mesoderm. During germ band shortening (stage 13), it segregates into loose segmental clusters. Within these clusters, muscle formation proceeds by fusion of fusion competent myoblasts to muscle founder cells. Formation of the embryonic/larval somatic musculature is complete by stage 17.
Identifier: FBbt:00005518
Parent terms: is a developing embryonic structure; is a primordium; is a somatic trunk mesoderm derivative; part of presumptive embryonic/larval muscle system
Child terms with annotated genes: embryonic somatic muscle (45)

Genes whose perturbation gives this phenotype (2):
- blow (blown fuse): blow<2> PMID:15342475
- Hem (HEM-protein): Hem<G1-37> PMID:15342475; Hem<J4-48> PMID:15342475

Further genes annotated to more specific terms (45):
- bsd (back seat driver)
- Sdc (Syndecan)
- htl (heartless)
- Slik (Sterile20-like kinase)
- chic (chickadee)
- nrv2 (nervana 2)
- Sce (Sex combs extra)
- rst (roughest)
- polo (polo)
- aop (anterior open)
- robo1 (roundabout 1)
- sli (slit)
- wupA (wings up A)
- Zasp52 (Z band alternatively spliced PDZ-motif protein 52)
- hoip (hoi-polloi)
- robo2 (roundabout 2)
- foi (fear-of-intimacy)
- arm (armadillo)
- Plp (Pericentrin-like protein)
- unc-45 (uncoordinated 45)
- sim (single-minded)
- ens (ensconsin)
- snRNP-U1-70K (small ribonucleoprotein particle U1 subunit 70K)
- pav (pavarotti)
- mib2 (mind bomb 2)
- Vrp1 (Verprolin 1)
- Rac2 (Rac2)
- lqf (liquid facets)
- mys (myospheroid)
- rhea (rhea)
- LanB1 (LanB1)
- pyr (pyramus)
- Six4 (Six4)
- Grip (Glutamate receptor interacting protein)
- lmd (lame duck)
- Ubx (Ultrabithorax)
- numb (numb)
- Atpalpha (Na pump alpha subunit)
- ptc (patched)
- Wnt4 (Wnt oncogene analog 4)
- Mhc (Myosin heavy chain)
- fzr (fizzy-related)
- Nrg (Neuroglian)
- rols (rolling pebbles)
- DAAM (Dishevelled Associated Activator of Morphogenesis)
